heroin dependence
Drosophila melanogaster, Alliance of Genome Resources disease annotations

An opiate dependence that involves the continued use of heroin despite problems related to use of the substance.

Identifier: DOID:9976
Synonyms: heroin abuse; heroin addiction
Parent terms: is a opiate dependence
Evidence codes: IEA electronic annotation

Associated genes (49):
- Ace (Acetylcholine esterase): implicated via orthology, IEA based on ACHE (Hsa) | marker via orthology, IEA based on BCHE (Hsa)
- Akt (Akt kinase): implicated via orthology, IEA based on Akt1 (Rno)
- Aldh (Aldehyde dehydrogenase): implicated via orthology, IEA based on ALDH2 (Hsa)
- AP-2mu (Adaptor Protein complex 2, mu subunit): marker via orthology, IEA based on Ap2m1 (Rno)
- arm (armadillo): marker via orthology, IEA based on Ctnnb1 (Rno)
- AstC-R2 (Allatostatin C receptor 2): marker via orthology, IEA based on OPRM1 (Hsa) | implicated via orthology, IEA based on OPRD1 (Hsa); IEA based on OPRD1 (Hsa), OPRK1 (Hsa), OPRL1 (Hsa), OPRM1 (Hsa), Oprk1 (R; IEA based on OPRM1 (Hsa); 1 more
- CG10226 (uncharacterized protein): implicated via orthology, IEA based on ABCB1 (Hsa)
- CG15537 (uncharacterized protein): implicated via orthology, IEA based on CRHBP (Hsa)
- CG31294 (uncharacterized protein): implicated via orthology, IEA based on TTC12 (Hsa)
- CG34274 (uncharacterized protein): implicated via orthology, IEA based on TTC12 (Hsa)
- CG34297 (uncharacterized protein): implicated via orthology, IEA based on TTC12 (Hsa)
- CG4757 (uncharacterized protein): implicated via orthology, IEA based on ACHE (Hsa)
- CG6980 (uncharacterized protein): implicated via orthology, IEA based on TTC12 (Hsa)
- CG8916 (uncharacterized protein): implicated via orthology, IEA based on GABRG2 (Hsa)
- CrebB (Cyclic-AMP response element binding protein B): implicated via orthology, IEA based on CREB1 (Hsa), Creb1 (Rno)
- Cyp18a1 (Cytochrome P450 18a1): implicated via orthology, IEA based on CYP2B6 (Hsa), CYP2C19 (Hsa)
- Cyp303a1 (Cytochrome P450 303a1): implicated via orthology, IEA based on CYP2B6 (Hsa), CYP2C19 (Hsa)
- Cyp304a1 (Cytochrome P450 304a1): implicated via orthology, IEA based on CYP2C19 (Hsa)
- Cyp305a1 (Cytochrome P450 305a1): implicated via orthology, IEA based on CYP2B6 (Hsa), CYP2C19 (Hsa)
- DAT (Dopamine transporter): marker via orthology, IEA based on Slc6a3 (Rno)
- Dh44-R1 (Diuretic hormone 44 receptor 1): marker via orthology, IEA based on Crhr1 (Rno)
- Dh44-R2 (Diuretic hormone 44 receptor 2): marker via orthology, IEA based on Crhr1 (Rno)
- Dop1R1 (Dopamine 1-like receptor 1): marker via orthology, IEA based on Drd1 (Rno)
- Dop1R2 (Dopamine 1-like receptor 2): implicated via orthology, IEA based on ADRA1A (Hsa)
- Dop2R (Dopamine 2-like receptor): implicated via orthology, IEA based on DRD2 (Hsa) | marker via orthology, IEA based on Drd2 (Rno), Drd3 (Rno)
- Est-P (Esterase P): implicated via orthology, IEA based on ACHE (Hsa)
- Fkbp59 (FK506-binding protein 59kD): implicated via orthology, IEA based on FKBP5 (Hsa)
- GABA-B-R1 (metabotropic GABA-B receptor subtype 1): implicated via orthology, IEA based on GABBR1 (Hsa)
- Gabat (gamma-aminobutyric acid transaminase): implicated via orthology, IEA based on Abat (Rno)
- Gad1 (Glutamic acid decarboxylase 1): implicated via orthology, IEA based on GAD1 (Hsa); IEA based on GAD1 (Hsa), GAD2 (Hsa)
- GluRIA (Glutamate receptor IA): marker via orthology, IEA based on GRIA1 (Hsa), Gria1 (Rno), Gria2 (Rno), Gria3 (Rno)
- GluRIB (Glutamate receptor IB): marker via orthology, IEA based on GRIA1 (Hsa), Gria1 (Rno), Gria2 (Rno), Gria3 (Rno)
- Irk1 (Inwardly rectifying potassium channel 1): implicated via orthology, IEA based on KCNJ6 (Hsa)
- Jhedup (Juvenile hormone esterase duplication): implicated via orthology, IEA based on ACHE (Hsa)
- krz (kurtz): implicated via orthology, IEA based on ARRB2 (Hsa)
- Lcch3 (Ligand-gated chloride channel homolog 3): implicated via orthology, IEA based on GABRB3 (Hsa)
- mAChR-A (muscarinic Acetylcholine Receptor, A-type): implicated via orthology, IEA based on CHRM2 (Hsa)
- Mdr49 (Multi drug resistance 49): implicated via orthology, IEA based on ABCB1 (Hsa)
- Mdr50 (Multi drug resistance 50): implicated via orthology, IEA based on ABCB1 (Hsa)
- Mdr65 (Multi drug resistance 65): implicated via orthology, IEA based on ABCB1 (Hsa)
- mGluR (metabotropic Glutamate Receptor): implicated via orthology, IEA based on Grm2 (Rno)
- Nmdar2 (NMDA receptor 2): marker via orthology, IEA based on Grin2b (Rno) | implicated via orthology, IEA based on GRIN2A (Hsa)
- NPFR (Neuropeptide F receptor): implicated via orthology, IEA based on NPY1R (Hsa); IEA based on NPY1R (Hsa), NPY5R (Hsa)
- phtm (phantom): implicated via orthology, IEA based on CYP2B6 (Hsa)
- ple (pale): implicated via orthology, IEA based on TH (Hsa)
- PMCA (plasma membrane calcium ATPase): marker via orthology, IEA based on Atp2b1 (Rno)
- SecCl (Secretory chloride channel): implicated via orthology, IEA based on HTR3A (Hsa)
- sNPF-R (short neuropeptide F receptor): implicated via orthology, IEA based on NPY1R (Hsa)
- Trhn (Tryptophan hydroxylase neuronal): implicated via orthology, IEA based on TPH1 (Hsa), TPH2 (Hsa)
